Organism: Homo sapiens
Source: DisGeNET, all sources
Class: Neoplastic Process

Score 0.1 to 0.3 (1):
KMT2A

Score below 0.1, mostly text-mined (69):
FANCB, KAT6A, DNMT3A, ETS1, FLT3, NME1, CAB39L, ACR, AMFR, APOA1, CASP1, CD36, CIRBP, CREBBP, CSF3, EP300, FABP4, HLA-A, IL6, CXCL8, ITGAM, ITGB2, JARID2, MLLT3, MLLT6,
MYO1F, MYH11, NONO, NPM1, NUP98, PIK3CA, PIK3CB, PIK3CD, PIK3CG, PLA2G4A, PLG, PPARG, PRKAA1, PRKAA2, PRKAB1, RARA, RELA, RORA, CX3CL1, SYT1, TFRC, TOP1, TXN, VCAM1, VDR,
ELL, ABI1, SEPTIN9, ARHGAP26, SEPTIN6, ERVW-1, GORASP1, WNK1, PHF6, SYVN1, DERL3, SIRPA, MALAT1, MIRLET7B, MIR132, MIR146A, MIR155, MIR21, ALL1

Disease: Adult Acute Monocytic Leukemia
UMLS: C0280634
